# TCF4 (transcription factor 4)

Organism: Homo sapiens
Source: ChEA3 tissue library, adipose
Content: genes co-expressed with the factor in samples of this tissue

Co-expressed genes (300):
DNM3, PREX2, N4BP2L2, ABLIM1, LRCH1, ITGA1, MYO6, LRRC8C, ITSN2, RNF180, NFIB, TACC1, AFDN, BMPR2, CNTNAP3B, ZNF704, ANKRD12, PTPRB, OGA, KDM7A, ABCA5, SHE, CEP68, CDS2, TNRC6A,
ZNF326, COL25A1, CD2AP, CTNND1, ABCA10, BICRAL, NR2C2, KLF8, DOCK9, ST8SIA4, ANGEL2, COBLL1, SMAD4, DGKE, TSHZ2, ARID4A, SCAF11, EBF1, NKTR, PPM1A, RNF38, EPB41L2, SMARCA2, ALG10B, AC013461.1,
ARHGAP29, FLT1, RBM26, CREBRF, FRY, ELK4, DENND11, CNOT6L, MYO5C, HECW2, SASH1, RAPGEF5, STARD9, DPP8, ADGRF5, ZDHHC21, MYSM1, MECOM, F8, DOCK4, EPAS1, DGKH, LYST, SENP7, PRKCH,
UACA, EFCAB14, SHROOM4, GPR155, MFSD6, CELF2, NR1D2, CFLAR, SH3BGRL2, MAGI1, DDR2, GUCY1A2, ZNF33A, MCTP1, NTRK2, CD93, FRYL, POLI, PCMTD1, REV1, ZNF224, LDB2, RBBP6, RBMS3, SORBS1,
DLG1, AGO4, MCC, MRTFB, ATP8A1, SENP6, TRIM33, ZBTB44, KLHL3, NSD3, WWP1, ADGRL4, SPTLC2, PELI2, BLTP1, RCOR3, MKLN1, ZNF662, ZNF441, DSC2, EPS15, DMTF1, LUC7L2, KLF3, APBB2,
TEK, ZNF655, ABCA9, DDX17, ARPP19, FLI1, CLASP2, CASP10, ZNF366, ZNF621, LAMA3, MYCT1, HYCC2, MDM4, MON2, MBNL1, KLHL24, A2M, PTBP2, ARHGEF7, DACH1, PLCB1, KDR, RALGAPA2, SLC35A3,
CEP162, GUCY1A1, XRN1, KRIT1, PCF11, ERG, BCL2, ZNF736, KANSL1L, EEF2K, RFX3, ATF7IP, MTUS1, ELF2, FOXJ3, LPGAT1, ARHGEF6, KCTD12, TRMT10B, AKAP11, KTN1, BNIP2, RNF19A, CEP126, ZC3H11A,
FIGN, TENM1, PIK3CB, DNAAF9, HIPK3, CAPS2, SLC68A2P, SPARCL1, LIFR, CCDC186, PECAM1, PPP1R9A, SESTD1, LVRN, ETV3, ZNF292, INO80D, B4GALNT2, TMTC1, CALM1, LNX1, YTHDC2, QKI, GOLGA4, DPY19L2,
ZNF280D, ARHGEF12, SGK3, ALPK1, KMT5B, NFAT5, ARHGAP21, ANKRD29, CEP112, AGBL3, RELCH, TASOR, CCDC85A, KLHDC1, EEA1, MBTD1, MGAT4A, SECISBP2, KDM3A, CNTNAP3, RASGRF2, MAP3K2, PIKFYVE, N4BP2L1, RBMS2,
SYNJ1, ZMAT1, LIMCH1, ALG13, SV2B, CCNT2, PKN2, DPY19L2P1, PLEKHH2, HSPBAP1, MAP4K3, POU2F1, PALMD, ARPIN, TENT2, PKP4, TGFBR2, GHR, FBXO11, SH3D19, ATP2B4, CEP120, VPS13C, PNISR, RNPC3,
CPNE8, RIMKLB, PER3, EIF4E3, PDZD2, THSD7A, PALM2AKAP2, STX7, FMNL2, PTPRM, ENPEP, ITSN1, SON, KLF11, WNK1, FRMD3, ETS1, KIAA1217, SIK2, EXOC6B, PPP4R3B, PTPN11, SEC14L1, CCDC50, RRN3P1,
ZMYM6, GIT2, RAPGEF2, HECA, DIAPH2, FREM1, PHC3, AFF1, EOGT, RMND5A, GPR160, KAT2B, THSD7B, UTRN, EBF3, EMCN, ENPP4, BRAF, ZNF160, ARHGAP15, SFPQ, FGD4, ATRX, SLK, CACHD1
